Organism: Drosophila melanogaster
Source: FlyBase gene groups

Members (8):
7SLRNA:CR42652 Srp68 Srp54k Srp19 Srp72 Srp14 7SLRNA:CR32864 Srp9

Gene group: Signal recognition particle (SRP)
Identifier: FBgg0001281
Parent terms: subgroup of Endoplasmic reticulum secretory and transmembrane protein insertion system (ER-SECIN)
